Organism: Candida dubliniensis CD36
Source: Gene Ontology annotations
Aspect: biological process
Evidence codes: IEA electronic annotation

Genes annotated directly (1):
- PRE1 (proteasome core particle subunit beta 4): acts upstream of or within, IEA

Further genes annotated to more specific terms (18):
- CD36_23110 (proteasome regulatory particle lid subunit)
- CD36_28630 (uncharacterized protein)
- CD36_31360 (ubiquitin-specific protease)
- CD36_34910 (phosphatidylinositol-3-phosphate-binding ubiquitin-protein ligase)
- CD36_42830 (putative ubiquitin-protein ligase)
- CD36_60090 (mRNA-binding ubiquitin-specific protease)
- CD36_62490 (uncharacterized protein)
- CD36_64540 (ubiquitin-protein ligase)
- CD36_65200 (ubiquitin-protein ligase)
- CD36_84840 (uncharacterized protein)
- CDC4 (SCF ubiquitin ligase complex subunit)
- CDH1 (Cdh1p)
- MNS1 (mannosyl-oligosaccharide 1,2-alpha-mannosidase)
- RAD6 (E2 ubiquitin-conjugating protein)
- RPN1 (proteasome regulatory particle base subunit)
- UBC4 (E2 ubiquitin-conjugating protein)
- UBP6 (ubiquitin-specific protease)
- YUH2 (Yuh2p)

GO term: proteasomal protein catabolic process
The chemical reactions and pathways resulting in the breakdown of a protein or peptide by hydrolysis of its peptide bonds that is mediated by the proteasome.
Identifier: GO:0010498
Synonyms: proteasome-mediated protein catabolic process; proteasome-mediated protein catabolism
Parent terms: is a protein catabolic process
Child terms with annotated genes: ERAD pathway (1); proteasome-mediated ubiquitin-dependent protein catabolic process (17)
